Cell type: Mesangial cell, Renal glomerulus
Species: Mus musculus
Database: CellMarker 2.0
Cell Ontology: CL:0000650
Papers: Molecular insights into the early stage of glomerular injury in IgA nephropathy using single-cell RNA sequencing. Kidney international 2021 (PMID 34968552) | Mapping the human kidney using single-cell genomics. Nature reviews. Nephrology 2022 (PMID 35301441)
Tissue: Renal glomerulus
Condition: normal

Marker genes (2):
- Pdgfrb (platelet derived growth factor receptor, beta polypeptide): review (PMID 35301441)
- Pdgrb: experiment (PMID 34968552)
